Organism: Homo sapiens
Source: Human Phenotype Ontology gene annotations

Genes with this phenotype in their diseases (6):
- ADA (adenosine deaminase): T-B-NK- severe combined immunodeficiency due to adenosine deaminase deficiency (ORPHA:277, frequent)
- CD40 (CD40 molecule): hyper-IgM syndrome type 3 (OMIM:606843)
- CD40LG (CD40 ligand): hyper-IgM syndrome type 1 (OMIM:308230)
- EPHB4 (EPH receptor B4): Meige disease (ORPHA:90186, frequent)
- PTPRC (protein tyrosine phosphatase receptor type C): immunodeficiency 105 (OMIM:619924, 1/1)
- SP110 (SP110 nuclear body protein): hepatic veno-occlusive disease-immunodeficiency syndrome (OMIM:235550); Hepatic veno-occlusive disease-immunodeficiency syndrome (ORPHA:79124, frequent)

Phenotype: Absence of lymph node germinal center
Absence of germinal centers in lymph nodes. Germinal centers are the parts of lymph nodes in which B lymphocytes proliferate, differentiate, mutate through somatic hypermutation and class switch during antibody responses.
Identifier: HP:0002849
Synonyms: Absence of lymph node germinal centre; Lymph nodes lack germinal center; Lymph nodes lack germinal centre; Lymphoid germinal center defect; Lymphoid germinal centre defect
Parent terms: is a Abnormal lymph node morphology
